# nephronophthisis 12

Organism: Xenopus laevis
Source: Alliance of Genome Resources disease annotations
Evidence codes: IEA electronic annotation

A nephronophthisis that has material basis in homozygous or compound heterozygous mutation in the TTC21B gene on chromosome 2q24.

Associated genes (1):
- ttc21b.L (tetratricopeptide repeat domain 21B L homeolog): implicated via orthology, IEA based on TTC21B (Hsa)

Identifier: DOID:0111119
Synonyms: NPHP12
Parent terms: is a Joubert syndrome; is a nephronophthisis
